Organism: Canis lupus familiaris
Source: Gene Ontology annotations
Aspect: biological process
Evidence codes: IEA electronic annotation

Genes annotated directly (1):
- SP1 (Sp1 transcription factor): involved in, IEA

GO term: positive regulation of hydrogen sulfide biosynthetic process
Any process that activates or increases the frequency, rate or extent of hydrogen sulfide biosynthetic process.
Identifier: GO:1904828
Synonyms: positive regulation of hydrogen sulfide anabolism; positive regulation of hydrogen sulfide biosynthesis; positive regulation of hydrogen sulfide formation; positive regulation of hydrogen sulfide synthesis; positive regulation of hydrogen sulphide biosynthesis; positive regulation of hydrogen sulphide biosynthetic process
Parent terms: is a positive regulation of biosynthetic process; is a regulation of hydrogen sulfide biosynthetic process
Regulates: positively regulates hydrogen sulfide biosynthetic process
